dermatan sulfate metabolic process (GO:0030205)
Mus musculus, miEAA, GO Annotations indirect mature

microRNAs (2):
mmu-miR-301b-3p mmu-miR-19b-3p
